Panel: G2P Skin panel (part 1 of 3)
Species: Homo sapiens
Database: Gene2Phenotype (EMBL-EBI)

Genes (477):
- AAAS: AAAS-related chalasia-addisonianism-alacrima syndrome (definitive, biallelic autosomal, loss of function) PMID:11062474
- AAGAB: AAGAB-related palmoplantar keratoderma, punctate type (definitive, monoallelic autosomal, undetermined) PMID:31526046
- ABCA12: ABCA12-related ichthyosis harlequin (definitive, biallelic autosomal, loss of function) PMID:15756637
- ABCA5: ABCA5-related hypertrichosis, congenital generalised, with gingival hyperplasia (limited, biallelic autosomal, undetermined) PMID:24831815
- ABCB6: ABCB6-related dyschromatosis universalis hereditaria (strong, monoallelic autosomal, undetermined) PMID:24224009
- ABCC6: ABCC6-related arterial calcification, generalized, of infancy (definitive, biallelic autosomal, loss of function) PMID:22209248
- ABCC9 (ATP binding cassette subfamily C member 9): ABCC9-related Cantu Syndrome (definitive, monoallelic autosomal, gain of function) PMID:30089727
- ABCD1: ABCD1-related adrenoleukodystrophy (definitive, monoallelic X hemizygous, loss of function) PMID:8441467
- ABCG5: ABCG5-related sitosterolemia (definitive, biallelic autosomal, loss of function) PMID:11099417
- ABCG8: ABCG8-related sitosterolemia (definitive, biallelic autosomal, loss of function) PMID:11099417
- ABHD5: ABHD5-related ichthyotic neutral lipid storage disease (definitive, biallelic autosomal, loss of function) PMID:11590543
- ABL1: ABL1-related congenital heart defects and skeletal malformations (strong, monoallelic autosomal, gain of function) PMID:28288113
- ACVR1: ACVR1-related fibrodysplasia ossificans progressiva (strong, monoallelic autosomal, gain of function) PMID:16642017
- ACVRL1: ACVRL1-related hereditary haemorrhagic telangiectasia (definitive, monoallelic autosomal, loss of function) PMID:8640225
- ADAM17: ADAM17-related inflammatory skin and bowel disease, neonatal (definitive, biallelic autosomal, undetermined) PMID:33953303
- ADAMTS10: ADAMTS10-related Weill-Marchesani syndrome (definitive, biallelic autosomal, loss of function) PMID:15368195
- ADAMTS2 (ADAM metallopeptidase with thrombospondin type 1 motif 2): ADAMTS2-related Ehlers-Danlos syndrome, dermatosparaxis type  (definitive, biallelic autosomal, loss of function) PMID:10417273
- ADGRE2: ADGRE2-related vibratory urticaria (limited, monoallelic autosomal, undetermined) PMID:26841242
- AEBP1: AEBP1-related Ehlers-Danlos syndrome, classic-like (moderate, biallelic autosomal, undetermined) PMID:30759870
- AGA: AGA-related aspartylglucosaminuria (definitive, biallelic autosomal, loss of function) PMID:8776587
- AGPAT2: AGPAT2-related lipodystrophy, congenital generalised (definitive, biallelic autosomal, loss of function) PMID:11967537
- AGXT: AGXT-related hyperoxaluria, primary (definitive, biallelic autosomal, loss of function) PMID:8101040
- AIRE: AIRE-related autoimmune polyendocrinopathy syndrome (definitive, biallelic autosomal, loss of function) PMID:9398839
- ALDH3A2: ALDH3A2-related Sjogren-Larsson syndrome (definitive, biallelic autosomal, loss of function) PMID:8528251
- ALMS1: ALMS1-related Alstrom syndrome (definitive, biallelic autosomal, loss of function) PMID:17594715
- ALOX12B: ALOX12B-related congenital ichthyosis (definitive, biallelic autosomal, loss of function) PMID:11773004
- ALOXE3: ALOXE3-related congenital ichthyosis (definitive, biallelic autosomal, loss of function) PMID:11773004
- ANAPC1: ANAPC1-related Rothmund-Thomson syndrome (definitive, biallelic autosomal, loss of function) PMID:31303264
- ANTXR1: ANTXR1-related GAPO syndrome (definitive, biallelic autosomal, loss of function) PMID:23602711
- ANTXR2: ANTXR2-related juvenile hyaline fibromatosis (definitive, biallelic autosomal, loss of function) PMID:14508707
- AP1B1: AP1B1-related keratitis-ichthyosis-deafness syndrome (KIDAR) (moderate, biallelic autosomal, undetermined) PMID:31630788
- AP1S3: AP1S3-related psoriasis, pustular, susceptibility to (strong, monoallelic autosomal, undetermined) PMID:24791904
- APC: APC-related desmoid disease, hereditary (definitive, monoallelic autosomal, undetermined) PMID:10782927; APC-related adenomatous polyposis coli (definitive, monoallelic autosomal, loss of function) PMID:15771908
- APCDD1: APCDD1-related generalised hereditary hypotrichosis simplex/hypotrichosis  (limited, monoallelic autosomal, undetermined) PMID:20393562
- APOA1: APOA1-related amyloidosis, familial visceral (definitive, monoallelic autosomal, loss of function) PMID:12050338
- APOA5: APOA5-related hypertriglycidaemia, familial (definitive, monoallelic autosomal, undetermined) PMID:25487149
- APOB (apolipoprotein B): APOB-related hypercholesterolaemia (definitive, monoallelic autosomal, dominant negative) PMID:7883971
- APOC2: APOC2-related hyperlipoproteinaemia (definitive, biallelic autosomal, loss of function) PMID:3225819
- AQP5: AQP5-related palmoplantar keratoderma, Bothnian type (moderate, monoallelic autosomal, gain of function) PMID:23830519
- AR: AR-related spinal and bulb muscul atrophy (definitive, monoallelic X hemizygous, dominant negative); AR-related androgen insensitivity syndrome (definitive, monoallelic X hemizygous, loss of function)
- ARHGAP31: ARHGAP31-related Adams-Oliver syndrome (strong, monoallelic autosomal, loss of function) PMID:16451141
- ARID1B: ARID1B-related Coffin-Siris Syndrome (definitive, monoallelic autosomal, loss of function) PMID:22426309
- ARSL: ARSL-related chondrodysplasia punctata (definitive, monoallelic X hemizygous, loss of function) PMID:12567415
- ASAH1 (N-acylsphingosine amidohydrolase 1): ASAH1-related Farber lipogranulomatosis (definitive, biallelic autosomal, loss of function) PMID:16951918
- ASL: ASL-related argininosuccinate lyase deficiency (definitive, biallelic autosomal, loss of function) PMID:2263616
- ASPRV1: ASPRV1-related ichthyosis, lamellar (moderate, monoallelic autosomal, undetermined) PMID:32516568
- ASXL1: ASXL1-related Bohring-Opitz syndrome (definitive, monoallelic autosomal, loss of function) PMID:21706002
- ATM: ATM-related ataxia-telangiectasia (definitive, biallelic autosomal, loss of function) PMID:9443866
- ATP2A2: ATP2A2-related acrokeratosis verruciformis (definitive, monoallelic autosomal, loss of function) PMID:12542527
- ATP2C1: ATP2C1-related Hailey-Hailey disease (definitive, monoallelic autosomal, loss of function) PMID:10615129
- ATP6V0A2: ATP6V0A2-related wrinkly skin syndrome (definitive, biallelic autosomal, loss of function) PMID:18157129
- ATP6V1A: ATP6V1A-related cutis laxa (strong, biallelic autosomal, undetermined) PMID:28065471
- ATP6V1B2: ATP6V1B2-related Zimmermann-Laband syndrome (strong, monoallelic autosomal, dominant negative) PMID:25915598
- ATP6V1E1: ATP6V1E1-related cutis laxa (strong, biallelic autosomal, undetermined) PMID:28065471
- ATP7A: ATP7A-related spinal muscular atrophy, distal (definitive, monoallelic X hemizygous, undetermined) PMID:19153371; ATP7A-related Menkes disease (definitive, monoallelic X hemizygous, loss of function) PMID:8149649; ATP7A-related cutis laxa/occipital Horn syndrome (definitive, monoallelic X hemizygous, loss of function) PMID:7842019
- B3GALT6: B3GALT6-related Ehlers-Danlos syndrome, spondylodysplastic type (definitive, biallelic autosomal, undetermined) PMID:29443383
- B4GALT7: B4GALT7-related spondylo-dysplastic Ehlers Danlos syndrome (definitive, biallelic autosomal, loss of function) PMID:15211654
- BAP1: BAP1-related tumor predisposition syndrome (definitive, monoallelic autosomal, loss of function) PMID:23684012
- BCS1L: BCS1L-related Bjornstad syndrome (limited, monoallelic autosomal, undetermined) PMID:28322498
- BLM: BLM-related Bloom syndrome (definitive, biallelic autosomal, loss of function) PMID:8875252
- BLOC1S3: BLOC1S3-related Hermansky-Pudlak syndrome (strong, biallelic autosomal, loss of function) PMID:16385460
- BMS1: BMS1-related aplasia cutis congenita, non-syndromic (strong, monoallelic autosomal, undetermined) PMID:23785305
- BRAF (B-Raf proto-oncogene, serine/threonine kinase): BRAF-related cardiofaciocutaneous syndrome (definitive, monoallelic autosomal, gain of function) PMID:19206169; BRAF-related LEOPARD syndrome (definitive, monoallelic autosomal, gain of function); BRAF-related Noonan syndrome (definitive, monoallelic autosomal, gain of function) PMID:19206169
- BRCA2 (BRCA2 DNA repair associated): BRCA2-related Fanconi anemia (definitive, biallelic autosomal, loss of function) PMID:14670928; BRCA2-related cancer (definitive, monoallelic autosomal, loss of function) PMID:15750593
- BSCL2 (BSCL2 lipid droplet biogenesis associated, seipin): BSCL2-related lipodystrophy, congenital generalised (definitive, biallelic autosomal, loss of function) PMID:11479539
- BTD: BTD-related biotinidase deficiency (definitive, biallelic autosomal, loss of function) PMID:8894703
- C1R: C1R-related Ehlers-Danlos syndrome, periodontal type (definitive, monoallelic autosomal, undetermined) PMID:31749804
- C1S (complement C1s): C1S-related Ehlers-Danlos syndrome, periodontal type (limited, monoallelic autosomal, undetermined) PMID:33890303
- C3orf52: C3orf52-related localised hypotrichosis (moderate, biallelic autosomal, undetermined) PMID:32336749
- CARD14: CARD14-related psoriasis susceptibilty (definitive, monoallelic autosomal, gain of function) PMID:22521418; CARD14-related pityriasis rubra pilaris (definitive, monoallelic autosomal, undetermined) PMID:27760266
- CARMIL2: CARMIL2-related immunodeficiency (strong, biallelic autosomal, undetermined) PMID:29479355
- CARS1: CARS1-related microcephaly, developmental delay, and brittle hair and nails (strong, biallelic autosomal, loss of function) PMID:30824121
- CASP10: CASP10-related autoimmune lymphoproliferative syndrome (strong, monoallelic autosomal, dominant negative) PMID:9028957
- CAST: CAST-related PLACK syndrome (limited, biallelic autosomal, undetermined) PMID:31392520
- CBS: CBS-related homocystinuria due to cystathionine beta-synthase deficiency (definitive, biallelic autosomal, loss of function) PMID:9361025
- CCDC47: CCDC47-related woolly hair, liver dysfunction, dysmorphic features, and global developmental delay (strong, biallelic autosomal, loss of function) PMID:30401460
- CCDC91: CCDC91-related palmoplantar keratoderma, punctate type (limited, monoallelic autosomal, undetermined) PMID:38627542
- CCM2: CCM2-related cerebral cavernous malformation (definitive, monoallelic autosomal, loss of function) PMID:17211633
- CD151: CD151-related nephropathy with pretibial epidermolysis bullosa and deafness (strong, biallelic autosomal, loss of function) PMID:15265795
- CDH3: CDH3-related ectodermal dysplasia, ectrodactyly, and macular dystrophy (EEM syndrome) (definitive, biallelic autosomal, loss of function) PMID:15805154; CDH3-related hypotrichosis with juvenile macular dystrophy (limited, biallelic autosomal, undetermined) PMID:27386845
- CDK4: CDK4-related melanoma, cutaneous malignant (definitive, monoallelic autosomal, gain of function) PMID:7652577; CDK4-related melanoma-pancreatic cancer syndrome (definitive, monoallelic autosomal, loss of function) PMID:7666917
- CDKN1C: CDKN1C-related Beckwith-Wiedemann syndrome (definitive, monoallelic autosomal, loss of function) PMID:20503313
- CDKN2A: CDKN2A-related melanoma, cutaneous malignant (definitive, monoallelic autosomal, loss of function) PMID:20132244
- CDSN: CDSN-related hypotrichosis simplex of the scalp/hypotrichosis type (limited, monoallelic autosomal, loss of function) PMID:12754508
- CERS3: CERS3-related ichthyosis, congenital (limited, biallelic autosomal, undetermined) PMID:23754960
- CHST8: CHST8-related peeling skin syndrome (limited, biallelic autosomal, undetermined) PMID:22289416
- CIB1: CIB1-related epidermodysplasia verruciformis (definitive, biallelic autosomal, undetermined) PMID:34386043
- CKAP2L (cytoskeleton associated protein 2L): CKAP2L-related syndactyly, type I, with microcephaly and intellectual developmental disorder (Filippi syndrome) (definitive, biallelic autosomal, loss of function) PMID:29473684
- CLCN7: CLCN7-related hypopigmentation, organomegaly, and delayed myelination and development (moderate, monoallelic autosomal, undetermined) PMID:31155284
- CLDN1: CLDN1-related ichthyosis, leucocyte vacuoles, alopecia and sclerosing cholangitis (definitive, biallelic autosomal, loss of function) PMID:15521008
- CNBP: CNBP-related myotonic dystrophy (definitive, monoallelic autosomal, dominant negative) PMID:11486088
- COL17A1: COL17A1-related epidermolysis bullosa junctional (atrophic benign) (definitive, biallelic autosomal, loss of function) PMID:7550320
- COL1A1: COL1A1-related osteogenesis imperfecta spectrum (definitive, monoallelic autosomal, dominant negative) PMID:9295084; COL1A1-related Caffey disease (definitive, monoallelic autosomal, undetermined) PMID:15864348; COL1A1-related Ehlers-Danlos syndrome, classic type (definitive, monoallelic autosomal, dominant negative) PMID:9295084; COL1A1-related Ehlers-Danlos syndrome, type VIIA (definitive, monoallelic autosomal, dominant negative) PMID:9295084; 1 more
- COL1A2: COL1A2-related Ehlers-Danlos syndrome, cardiac valvular type (definitive, biallelic autosomal, loss of function) PMID:15077201; COL1A2-related osteogenesis imperfecta (definitive, monoallelic autosomal, dominant negative) PMID:2897363; COL1A2-related osteogenesis imperfecta congenita type II (definitive, monoallelic autosomal, dominant negative) PMID:18996919
- COL3A1 (collagen type III alpha 1 chain): COL3A1-related Ehlers-Danlos syndrome  (definitive, monoallelic autosomal, dominant negative) PMID:1757960
- COL4A3: COL4A3-related Alport syndrome (definitive, biallelic autosomal, loss of function) PMID:7987396; COL4A3-related Alport syndrome (definitive, monoallelic autosomal, loss of function) PMID:11134255
- COL4A4: COL4A4-related Alport syndrome (definitive, biallelic autosomal, loss of function) PMID:9269635
- COL4A5: COL4A5-related Alport syndrome (definitive, monoallelic X heterozygous, loss of function) PMID:2349482
- COL5A1: COL5A1-related classical Ehlers Danlos syndrome (definitive, monoallelic autosomal, loss of function) PMID:8923000
- COL5A2: COL5A2-related Ehlers-Danlos syndrome, classic type  (definitive, monoallelic autosomal, dominant negative) PMID:15580559
- COL7A1: COL7A1-related epidermolysis bullosa dystrophica (definitive, biallelic autosomal, loss of function) PMID:8513326; COL7A1-related epidermolysis bullosa, Bart type (definitive, monoallelic autosomal, dominant negative) PMID:8618021; COL7A1-related epidermolysis bullosa dystrophica (definitive, monoallelic autosomal, dominant negative) PMID:8170945; COL7A1-related epidermolysis bullosa pruriginosa (definitive, monoallelic autosomal, dominant negative) PMID:10383749
- CPN1: CPN1-related carboxypeptidase N deficiency (limited, biallelic autosomal, loss of function) PMID:12560874
- CREBBP: CREBBP-related Rubinstein-Taybi syndrome (definitive, monoallelic autosomal, loss of function) PMID:11331617; CREBBP-related intellectual disability without typical RTS features (definitive, monoallelic autosomal, undetermined) PMID:27311832
- CRLF1: CRLF1-related cold induced sweating syndrome (definitive, biallelic autosomal, loss of function) PMID:12509788
- CSTA: CSTA-related exfoliative ichthyosis, autosomal recessive, ichthyosis bullosa of siemens-like (strong, biallelic autosomal, loss of function) PMID:21944047
- CTNS: CTNS-related nephropathic cystinosis (definitive, biallelic autosomal, loss of function) PMID:10625078
- CTSB: CTSB-related keratolytic winter erythema (limited, monoallelic autosomal, undetermined) PMID:32683719
- CTSC: CTSC-related Haim-Munk syndrome (definitive, biallelic autosomal, loss of function) PMID:10662807
- CXCR4: CXCR4-related warts, hypogammaglobulinaemia, infections and myelokathexis syndrome (definitive, monoallelic autosomal, dominant negative) PMID:12692554
- CYBA (cytochrome b-245 alpha chain): CYBA-related chronic granulomatous disease cytochrome b negative (definitive, biallelic autosomal, loss of function) PMID:2770793
- CYBB: CYBB-related chronic granulomatous disease (definitive, monoallelic X hemizygous, loss of function) PMID:2556453
- CYLD: CYLD-related cylindromatosis, familial (definitive, monoallelic autosomal, loss of function) PMID:16922728
- CYP27A1: CYP27A1-related cerebrotendinous xanthomatosis (definitive, biallelic autosomal, loss of function) PMID:2019602
- DCLRE1C: DCLRE1C-related Omenn syndrome (definitive, biallelic autosomal, loss of function) PMID:26476407
- DDB2: DDB2-related xeroderma pigmentosum, group E, ddb-negative subtype (definitive, biallelic autosomal, loss of function) PMID:8798680
- DDR2: DDR2-related Warburg-Cinotti syndrome (strong, monoallelic autosomal, undetermined) PMID:30449416
- DHCR7: DHCR7-related Smith-Lemli-Opitz syndrome (definitive, biallelic autosomal, loss of function) PMID:11857552
- DKC1 (dyskerin pseudouridine synthase 1): DKC1-related dyskeratosis congenita (definitive, monoallelic X hemizygous, loss of function) PMID:9590285
- DLL4 (delta like canonical Notch ligand 4): DLL4-related Adams-Oliver syndrome (definitive, monoallelic autosomal, loss of function) PMID:26299364
- DMPK: DMPK-related dystrophia myotonica (definitive, monoallelic autosomal, dominant negative)
- DOCK6: DOCK6-related Adams-Oliver syndrome (strong, biallelic autosomal, loss of function) PMID:21820096
- DPF2: DPF2-related Coffin-Siris like disorder (strong, monoallelic autosomal, dominant negative) PMID:29429572
- DPM1: DPM1-related congenital disorder of glycosylation (definitive, biallelic autosomal, loss of function) PMID:10642597
- DSC3: DSC3-related hypotrichosis and recurrent skin vesicles (moderate, biallelic autosomal, undetermined) PMID:31790667
- DSG1: DSG1-related severe dermatitis, multiple allergies and metabolic wasting (strong, biallelic autosomal, loss of function) PMID:23974871; DSG1-related palmoplantar keratoderma, striate (definitive, monoallelic autosomal, loss of function) PMID:10332028
- DSG3: DSG3-related blistering, acantholytic, of oral and laryngeal mucosa (moderate, biallelic autosomal, undetermined) PMID:30528827
- DSG4: DSG4-related hypotrichosis, localised (definitive, biallelic autosomal, loss of function) PMID:17392831
- DSP: DSP-related skin fragility, woolly hair (definitive, biallelic autosomal, loss of function) PMID:11841538; DSP-related palmoplantar keratoderma, striate (definitive, monoallelic autosomal, loss of function) PMID:9887343
- DSTYK: DSTYK-related complicated spastic paraparesis (strong, biallelic autosomal, loss of function) PMID:28157540
- DTNBP1: DTNBP1-related Hermansky-Pudlak syndrome (definitive, biallelic autosomal, loss of function) PMID:28259707
- EBP: EBP-related chondrodysplasia punctata (definitive, monoallelic X heterozygous, loss of function) PMID:10391219
- ECM1: ECM1-related lipoid proteinosis (definitive, biallelic autosomal, loss of function) PMID:11929856
- EDA: EDA-related ectodermal dysplasia (definitive, monoallelic X hemizygous, loss of function) PMID:19264582; EDA-related tooth agenesis selective (definitive, monoallelic X hemizygous, undetermined) PMID:17256800
- EDAR: EDAR-related hypohidrotic ectodermal dysplasia (definitive, biallelic autosomal, loss of function) PMID:18231121; EDAR-related hypohidrotic ectodermal dysplasia (definitive, monoallelic autosomal, loss of function) PMID:18231121
- EDN3: EDN3-related Waardenburg syndrome type IV (definitive, monoallelic autosomal, loss of function) PMID:8630502; EDN3-related Waardenburg syndrome type IV (definitive, biallelic autosomal, loss of function) PMID:8630502
- EDNRB: EDNRB-related ABCD syndrome (definitive, monoallelic autosomal, loss of function) PMID:7778600; EDNRB-related Waardenburg syndrome type IV (definitive, monoallelic autosomal, loss of function) PMID:8001158; EDNRB-related Waardenburg syndrome type IV (definitive, biallelic autosomal, loss of function) PMID:8001158
- EFEMP2: EFEMP2-related cutis laxa (definitive, biallelic autosomal, loss of function) PMID:30140196
- EFNB1: EFNB1-related craniofrontonasal syndrome (definitive, monoallelic X heterozygous, loss of function) PMID:15124102
- EGFR: EGFR-related inflammatory skin and bowel disease, neonatal (limited, biallelic autosomal, undetermined) PMID:24691054
- ELN: ELN-related cutis laxa (definitive, monoallelic autosomal, loss of function) PMID:10190538
- ELOVL4 (ELOVL fatty acid elongase 4): ELOVL4-related ichthyosis, spastic quadriplegia, and intellectual developmental disorder (definitive, biallelic autosomal, loss of function) PMID:22100072
- ELP1: ELP1-related neuropathy, hereditary sensory and autonomic (definitive, biallelic autosomal, loss of function) PMID:11179008
- ENG: ENG-related hereditary haemorrhagic telangiectasia (definitive, monoallelic autosomal, loss of function) PMID:7894484
- ENPP1: ENPP1-related Cole disease (strong, monoallelic autosomal, undetermined) PMID:28964717
- EP300: EP300-related Rubinstein-Taybi syndrome (definitive, monoallelic autosomal, loss of function) PMID:17299436
- EPG5: EPG5-related immunodeficiency, cardiomyopathy, cataract, hypopigmentation, and absent corpus callosum (definitive, biallelic autosomal, loss of function) PMID:3344762
- EPS8L3: EPS8L3-related Marie Unna hereditary hypotrichosis (limited, monoallelic autosomal, undetermined) PMID:23099647
- ERCC2: ERCC2-related cerebrooculofacioskeletal syndrome (definitive, biallelic autosomal, loss of function) PMID:11443545
- ERCC3: ERCC3-related xeroderma pigmentosum, group B (definitive, biallelic autosomal, loss of function) PMID:16947863
- ERCC4: ERCC4-related xeroderma pigmentosum, group F  (definitive, biallelic autosomal, loss of function) PMID:8797827
- ERCC5: ERCC5-related xeroderma pigmentosum, group G (definitive, biallelic autosomal, loss of function) PMID:9096355
- ERCC6 (ERCC excision repair 6, chromatin remodeling factor): ERCC6-related Cockayne syndrome (definitive, biallelic autosomal, loss of function) PMID:9443879
- ERCC8: ERCC8-related Cockayne syndrome (definitive, biallelic autosomal, loss of function) PMID:7664335
- ESCO2: ESCO2-related Roberts syndrome (definitive, biallelic autosomal, loss of function) PMID:3740099
- EVC: EVC-related acrofacial dysostosis, Weyers type (definitive, biallelic autosomal, loss of function) PMID:21815252
- EVC2: EVC2-related acrofacial dysostosis, Weyers type (definitive, biallelic autosomal, loss of function) PMID:16404586
- EXPH5: EXPH5-related inherited skin fragility (strong, biallelic autosomal, loss of function) PMID:23176819
- EXT1: EXT1-related trichorhinopharangeal syndrome (Langer-Giedon) (definitive, monoallelic autosomal, loss of function) PMID:8530105
- EZH2: EZH2-related Weaver syndrome (definitive, monoallelic autosomal, undetermined) PMID:24214728
- F12: F12-related angioneurotic oedema, hereditary, with normal C1 inhibitor concentration and function (definitive, monoallelic autosomal, gain of function) PMID:16638441
- FAM111B (FAM111 trypsin like peptidase B): FAM111B-related poikiloderma, hereditary fibrosing, with tendon contractures, myopathy, and pulmonary fibrosis (POIKTMP) (moderate, monoallelic autosomal, undetermined) PMID:26471370
- FANCA: FANCA-related Fanconi anemia (definitive, biallelic autosomal, loss of function) PMID:12447395
- FANCB: FANCB-related Fanconi anemia (definitive, monoallelic X hemizygous, loss of function) PMID:16679491
- FANCC: FANCC-related Fanconi anemia (definitive, biallelic autosomal, loss of function) PMID:10431244
- FANCD2: FANCD2-related Fanconi anemia (definitive, biallelic autosomal, loss of function) PMID:11239453
- FANCE: FANCE-related Fanconi anemia (definitive, biallelic autosomal, loss of function) PMID:11001585
- FANCF: FANCF-related Fanconi anemia (definitive, biallelic autosomal, loss of function) PMID:9382107
- FANCG: FANCG-related Fanconi anemia (definitive, biallelic autosomal, loss of function) PMID:10807541
- FANCL: FANCL-related Fanconi anemia (definitive, biallelic autosomal, loss of function) PMID:25754594
- FAS: FAS-related autoimmune lymphoproliferative syndrome (definitive, monoallelic autosomal, dominant negative) PMID:7540117; FAS-related autoimmune lymphoproliferative syndrome (definitive, biallelic autosomal, dominant negative) PMID:10709732
